TFAP2D (transcription factor AP-2 delta)
Homo sapiens, ChEA3 tissue library, urinary

Content: genes co-expressed with the factor in samples of this tissue

Co-expressed genes (300):
AC009299.4, GOLGA6L6, RP11-574M7.1, FAM197Y8, MUC12, GOLGA6L2, C4orf17, SPATA31A3, MTND2P33, OR11A1, ABCC12, OR4K3, TSPY3, SPATA31D2P, MTATP6P4, PCSK5, MTND5P7, SPATA31D4, TEX35, MTND2P6, MTND5P3, AC079753.4, LECT2, MTND1P17, OR10D5P,
NPAP1P6, SPATA31D3, ADIPOR1P1, RP5-905H7.6, OR51P1P, RP11-1217F2.18, AC125634.1, RP11-1277H1.3, AC009091.1, OR4K2, TBC1D29P, USP17L2, POTEC, OR10H4, RP11-738O11.9, SERTAD4BP, CAPS2, FYB2, ZNF965P, ROCK1P1, ADGRF5P1, NDP, OR9G2P, ZAN, CTD-2353N24.1,
ASB4, CTD-2557P19.4, CR769776.3, REXO1L6P, IQCF3, RP11-536C10.3, PATE2, RP11-460E7.8, DNAH11, RP11-678L1.1, WDR87, CDC27P3, RP11-749H20.3, COL11A2P1, IZUMO3, SUCLG2P4, REXO1L1P, PRR20C, TRAPPC3L, POU2AF1, AP002962.1, ZNF519P2, RP11-362I1.2, OR10K1, CYP46A1,
GOLGA8F, ANKRD20A19P, PRR21, LPAL2, CCDC169, RGSL1, RP11-578F21.4, ZNF670-ZNF695, OR4H12P, RGR, FAM135B, AC015922.5, GAB4, TPH2, CT476828.21, CT476828.5, AC026369.1, RPL3L, RP11-107C16.2, OR7A3P, PRR20A, PRR20B, PRR20D, PRR20E, TTC7B,
FBXO15, FMO10P, RP11-287F9.1, MUC17, FOXD4L5, OR8U3, AL023806.1, KCNV1, CT476828.20, LINC02898, RP11-342M3.2, OR5AP1P, CMSS1, CEACAM3, C12orf60, CFAP69, FAM169BP, RP11-47I22.4, DUX4, RP11-12A20.6, GADL1, RPS4XP5, TMCC1P1, CSTPP1, TNR,
TMC2, ASTN2, CCDC144NL, SLC25A40, SPATA31D5P, AC008072.1, TMCO5A, ATP5F1AP10, C4BPB, DYNAP, SPATA31B1P, RTKN2, OR1S2, MED15P7, OR6K2, ATXN3, MTATP6P23, C4orf50, PATE4, VNN3P, TEX9, NEFMP1, RP11-794P6.2, MTCYBP29, NEGR1,
MTND5P9, OR5L2, CDC27P1, STK33, RP11-822E23.6, OR4C1P, OR2AH1P, RP11-432M8.5, USP17L11, CFAP92, SLFN12L, RP11-68D16.2, SHC4, IGFL4, RP11-402K9.1, EPPIN, EPS15P1, CES5A, SPATA31D1, ADGRG4, TPRXL, PGBD2, OR4K1, SPATA31E2P, REG1CP,
MTRFR, AC079355.1, PABPC1P13, SRD5A1, SLC4A1APP2, CECR7, OR52A4P, DLGAP3, OR7A5, OR6C5P, ARHGAP42P3, OR2M7, MYLK3, RP11-104H15.12, OR2J1, SLC22A25, RP11-609L3.2, ABCC11, ZC3H11D, OR5W1P, TTC34, RP11-147B8.4, RP11-432M8.15, NXPE1, OR8I1P,
CDKL3, OR1S1, NUDT9, SEPTIN14P1, OR11G2, CSMD1, SPTLC3, B3GAT1, DNAH10, OR8L1P, ITPRID1, MROH7, CCDC122, MTCO1P1, FAM90A24, GALNTL5, FGF13, UBTFL8, OR52J1P, NLRP5, TSPY10, TOPAZ1, TBC1D3P5, RP11-813B8.1, FAM111B,
ALPK1, CNGB1, AKR1B15, CSMD3, COG6, ZNF200, FRG2IP, ZDHHC15, PRDM7, RP11-395E19.4, MTND6P2, ADAD1, SHISA9, PRDM5, EFCAB6, EFHC1, SPATA6L, RP11-417J1.3, ZSCAN30, ZNF480, KCNU1, ADGRF2P, OR2G2, ADH4, OR10C1,
MTND1P18, SCN10A, OR5I1, CTD-2311M21.2, PRNT, ALG11, CCDC144A, PABPC1P6, MYORG, BPIFB3, FCRL5, RP11-460G11.2, RAB6C-AS1, DYDC2, MTND5P30, ELL2P2, KIAA2012, MC2R, RP5-1063M23.3, RP11-989E6.11, SPATA31E3P, OR4C5, PRSS58, GPR137C, ZNF365,
SPAG11A, HTN3, USP9YP25, RP13-279N23.2, RP11-97I14.1, POTEB, INSL4, CSMD2, DNAH3, GOLGA6L22, ZNF471, RP11-626K17.5, CTD-2522B17.8, SCD5, OR10P1, RPF2P2, FPGT-TNNI3K, AC073333.1, HTRA4, RP11-536C10.20, ADAM32, RP11-795A2.3, KCNJ6, CYB5R4, MTND3P22
